Gene set: MKS1
Species: Homo sapiens
Database: Enrichr library BioPlex 2017
Set type: proteins that physically interact with the named protein or belong to its complex
Resource: http://bioplex.hms.harvard.edu/

Genes (22):
ADAMTS4, ARPC5, C6orf141, CDC16, CRYBA4, DOCK5, ENPP6, ENPP7, GATD1, IL17RA, KLK5, LGALS7, PPIAL4G, PSG8, RAD51D, RCCD1, SNX21, SSH3, TCTN1, THBS3, TRIM35, TSPYL6
